# HEXA

Organism: Homo sapiens
Source: Harmonizome dataset Pathway Commons Protein-Protein Interactions
Set type: interacting protein
Association: protein-protein associations from low-throughput or high-throughput protein-protein interaction data
Measurement: association by data aggregation

hexosaminidase A (alpha polypeptide). This gene encodes the alpha subunit of the lysosomal enzyme beta-hexosaminidase that, together with the cofactor GM2 activator protein, catalyzes the degradation of the ganglioside GM2, and other molecules containing terminal N-acetyl hexosamines. Beta-hexosaminidase is composed of two subunits, alpha and beta, which are encoded by separate genes. Both beta-hexosaminidase alpha and beta subunits are members of family 20 of glycosyl hydrolases. Mutations in the alpha or beta subunit genes lead to an accumulation of GM2 ganglioside in neurons and neurodegenerative disorders termed the GM2 gangliosidoses. Alpha subunit gene mutations lead to Tay-Sachs disease (GM2-gangliosidosis type I). [provided by RefSeq, Jul 2009] (NCBI Entrez Gene Database, 3073)

Genes (217):
A2M, ABHD10, ABL1, ACAT2, ACP2, ADGRE5, ADNP, AHCY, AIFM1, ALDOA, ALYREF, ANXA2, ANXA5, APMAP, ASAH1, ATP1B3, ATP6AP1, BSG, BTD, BTF3, BTN2A1, C9orf78, CALM1, CALR, CAPZB,
CCT5, CD109, CD276, CD36, CD44, CFL1, CLN5, CLPTM1, CLU, CMBL, COL5A1, COLGALT1, CPS1, CRK, CRTAP, CTSD, DNASE2, DPP7, DSG1, ECE1, EEF1B2, EIF2S2, EIF4A1, ELAVL1, EMC1,
ENO1, ERO1A, ERP29, EYS, EZR, FBN1, FBXO6, FKBP10, FKBP9, FOLR1, FYN, GAA, GANAB, GBA1, GDI1, GLB1, GLMP, GM2A, GNS, GTF3C4, GUSB, H2AX, H2AZ2, H2BC17, H4C6,
HERC4, HIBCH, HK1, HNF4A, HNRNPA1, HNRNPA2B1, HNRNPAB, HNRNPC, HNRNPD, HNRNPDL, HNRNPH3, HNRNPR, HSD17B10, HSP90AA1, HSP90B1, HSPA13, HSPA1B, HSPA1L, HSPA9, HYOU1, IGF2R, ILF2, ITGA3, ITGA5, ITGAV,
ITGB1, KTN1, L1CAM, LAMA5, LAMC1, LAMP1, LAMP2, LDHB, LGALS3BP, LMNA, LNPEP, M6PR, MAN2B1, MARCKS, MATR3, MSI2, MSN, NACA, NAXE, NCEH1, NCSTN, NOMO1, NONO, NPC1, NUBP2,
NUP210, P3H1, P4HA1, P4HA2, P4HB, P4HTM, PABPC1, PARP1, PCBP2, PCNA, PCYOX1, PDCD10, PDCD6, PDIA4, PDIA6, PEF1, PGK1, PIGR, PIGS, PIGT, PKM, PLA2G15, PLOD1, PLOD2, PLOD3,
PLXNB2, PODXL2, POFUT1, POFUT4, PPIA, PPT1, PRDX3, PRDX4, PRDX6, PRKCSH, PSAP, PSMB3, PSMB4, PTGES2, RAB11B, RAD23A, RMDN1, RPLP2, RPN2, RPS10, S100A4, SCARB1, SCARB2, SEL1L, SERPINA1,
SETD3, SGSH, SIAE, SKIC8, SLC25A6, SLC3A2, SOD2, SSBP1, SSR1, STOM, STT3A, STT3B, SUMF1, SUMF2, SUN2, SYNCRIP, TAGLN2, TFRC, TKT, TMX3, TOR1A, TOR1B, TPBG, TPP1, TRAP1,
TREML2, TSPEAR, TUBB, TUBB4A, TXNDC12, TXNDC15, TXNDC5, UBA6, UBR7, USP22, VAT1, VPS35, VPS37C, XPNPEP1, YWHAB, YWHAE, YWHAZ

Link: http://www.ncbi.nlm.nih.gov/gene/3073
